Organism: Aspergillus nidulans FGSC A4
Source: Gene Ontology annotations
Aspect: biological process
Evidence codes: IBA biological aspect of ancestor; IEA electronic annotation; IMP mutant phenotype

Genes annotated directly (4):
- klpA: involved in, IBA; IEA | acts upstream of or within, IMP PMID:11598200
- ANIA_04867 (protein gcpC): involved in, IEA
- benA: involved in, IEA
- ANIA_05873 (protein gcpB): involved in, IEA

Genes annotated directly: involved in, IBA (4):
ANIA_10137 stu1 bimC AN1361

Further genes annotated to more specific terms (2):
- ANIA_02128 (putative microtubule associated protein (Ase1))
- mipA

GO term: mitotic spindle assembly
Mitotic bipolar spindle assembly begins with spindle microtubule nucleation from the separated spindle pole body, includes spindle elongation during prometaphase, and is complete when all kinetochores are stably attached the spindle, and the spindle assembly checkpoint is satisfied.
Identifier: GO:0090307
Synonyms: spindle assembly involved in mitosis
Parent terms: is a mitotic spindle organization; is a spindle assembly; part of mitotic sister chromatid segregation
Child terms with annotated genes: mitotic spindle midzone assembly (3); mitotic spindle formation (spindle phase one) (1); mitotic spindle formation (spindle phase two) (1); microtubule anchoring at mitotic spindle pole body (1)
